CARD18 (Homo sapiens): relations recorded in curated interaction databases

CARD18 interacts with CARD17P (HPRD) [PMID 15383541]; CARD8 (HPRD) [PMID 11821383]; CASP1 (IntAct/DIP) [PMID 27043298].